Set: 15167912-Table2
Species: Homo sapiens
Database: Harmonizome dataset GeneSigDB Published Gene Signatures
Study: PMID:15167912
Link: http://genesigdb.org/genesigdb/signaturedetail.jsp?signatureId=15167912-Table2
Set type: PubMedID
Association: gene-PubMedID associations by PubMedID of publication reporting gene signature
Measurement: association by data aggregation

Genes (14):
SCLY, CLASP2, MSTN, IFNA10, RABL2B, ANXA4, TMEFF1, PTHLH, SOS2, NUP98, GAD2, TCIM, EPHA3, MSR1
